# Abnormal forehead morphology

Organism: Homo sapiens
Source: Human Phenotype Ontology gene annotations
Further genes annotated only to more specific terms: 1268

An anomaly of the forehead.

Genes with this phenotype in their diseases (5):
- KCNJ6 (potassium inwardly rectifying channel subfamily J member 6): Keppen-Lubinsky syndrome (ORPHA:435628, frequent)
- LRP1 (LDL receptor related protein 1): Atrophoderma vermiculata (ORPHA:79100, occasional)
- NAA10 (N-alpha-acetyltransferase 10, NatA catalytic subunit): Ogden syndrome (ORPHA:276432, occasional)
- NAB2 (NGFI-A binding protein 2): Solitary fibrous tumor (ORPHA:2126, very rare)
- STAT6 (signal transducer and activator of transcription 6): Solitary fibrous tumor (ORPHA:2126, very rare)

Identifier: HP:0000290
Synonyms: Abnormality of the forehead; Abnormality of the frontal region of the face
Parent terms: is a Abnormality of the face
Child terms with annotated genes: Broad forehead (224); Sloping forehead (201); Narrow forehead (218); High forehead (347); Small forehead (18); Abnormality of the frontal hairline (228); Large forehead (26); Frontal bossing (456); Abnormality of the glabella (30); Flat forehead (18); Forehead hyperpigmentation (1); Abnormality of the metopic suture (108); Prominent forehead (283); Vertical forehead creases (2); Frontal hirsutism (12)
